Organism: Danio rerio
Source: FishEnrichr library GO Biological Process 2018
Set type: genes annotated to a Gene Ontology biological process

Genes (10):
- clrn1 (clarin 1)
- fcho2 (FCH and mu domain containing endocytic adaptor 2)
- ophn1 (oligophrenin 1)
- si:ch211-233a24
- syt1a (synaptotagmin Ia)
- syt1b (synaptotagmin Ib)
- syt2a (synaptotagmin IIa)
- syt5a (synaptotagmin Va)
- syt5b (synaptotagmin Vb)
- syt8 (synaptotagmin VIII)

Set: synaptic vesicle recycling (GO:0036465)
